# inviable (part 5 of 7)

Organism: Candida albicans SC5314
Source: Candida Genome Database phenotype annotations
Aspect: observable

The inability to grow under standard growth conditions. For S. cerevisiae, this means that visible colonies are not formed from single cells on complete glucose medium (YPD) plates at 30 deg C under normal atmospheric conditions.

Genes whose perturbation gives this phenotype, continued:
- SEN15: null, haploid, large-scale survey, synthetic complete medium (SDC), 30 deg PMID:30377286
- HRR25: null, haploid, large-scale survey, synthetic complete medium (SDC), 30 deg PMID:30377286
- ZRT2: null, homozygous diploid, classical genetics PMID:29727465; null, haploid, large-scale survey, synthetic complete medium (SDC), 30 deg PMID:30377286
- CAALFM_C110920WA: null, haploid, large-scale survey, synthetic complete medium (SDC), 30 deg PMID:30377286
- CAALFM_C500260WA: null, haploid, large-scale survey, synthetic complete medium (SDC), 30 deg PMID:30377286
- TIM12: null, haploid, large-scale survey, synthetic complete medium (SDC), 30 deg PMID:30377286
- KGD1: null, haploid, large-scale survey, synthetic complete medium (SDC), 30 deg PMID:30377286
- YFH1: null, haploid, large-scale survey, synthetic complete medium (SDC), 30 deg PMID:30377286
- TIF: repressible, homozygous diploid, large-scale survey, under repressive conditions PMID:34764269; null, haploid, large-scale survey, synthetic complete medium (SDC), 30 deg PMID:30377286
- ARC19 (Arc19p): null, haploid, large-scale survey, synthetic complete medium (SDC), 30 deg PMID:30377286
- CAALFM_C600640CA: null, haploid, large-scale survey, synthetic complete medium (SDC), 30 deg PMID:30377286
- CAALFM_C201340WA: null, haploid, large-scale survey, synthetic complete medium (SDC), 30 deg PMID:30377286
- IFM1: null, haploid, large-scale survey, synthetic complete medium (SDC), 30 deg PMID:30377286
- MSW1: null, homozygous diploid, systematic mutation set, homozygous null mutant strain could not be recovered, suggesting that the gene is essential under th PMID:12524333; null, haploid, large-scale survey, synthetic complete medium (SDC), 30 deg PMID:30377286
- MDG1: null, haploid, large-scale survey, synthetic complete medium (SDC), 30 deg PMID:30377286
- HIS3: null, haploid, large-scale survey, synthetic complete medium (SDC), 30 deg PMID:30377286
- HYS2: null, haploid, large-scale survey, synthetic complete medium (SDC), 30 deg PMID:30377286
- HEM15: null, haploid, large-scale survey, synthetic complete medium (SDC), 30 deg PMID:30377286
- CAALFM_C205270WA: null, haploid, large-scale survey, synthetic complete medium (SDC), 30 deg PMID:30377286
- HEM14: null, haploid, large-scale survey, synthetic complete medium (SDC), 30 deg PMID:30377286
- CAALFM_C504170WA: null, haploid, large-scale survey, synthetic complete medium (SDC), 30 deg PMID:30377286
- CAALFM_C405630WA: null, haploid, large-scale survey, synthetic complete medium (SDC), 30 deg PMID:30377286
- BPL1: null, haploid, large-scale survey, synthetic complete medium (SDC), 30 deg PMID:30377286
- MIA40: null, haploid, large-scale survey, synthetic complete medium (SDC), 30 deg PMID:30377286
- MRPL3: null, haploid, large-scale survey, synthetic complete medium (SDC), 30 deg PMID:30377286
- LRG1: null, haploid, large-scale survey, synthetic complete medium (SDC), 30 deg PMID:30377286
- SAM35: null, haploid, large-scale survey, synthetic complete medium (SDC), 30 deg PMID:30377286
- DAD3: null, haploid, large-scale survey, synthetic complete medium (SDC), 30 deg PMID:30377286
- CAALFM_CR03530WA: null, haploid, large-scale survey, synthetic complete medium (SDC), 30 deg PMID:30377286
- CDC48: null, haploid, large-scale survey, synthetic complete medium (SDC), 30 deg PMID:30377286
- YRB1: null, haploid, large-scale survey, synthetic complete medium (SDC), 30 deg PMID:30377286
- PRS1: repressible, heterozygous diploid, large-scale survey, one allele is deleted and the other is placed under repressible Tet promoter PMID:14507372; null, homozygous diploid, classical genetics, homozygous null mutant strain could not be recovered, suggesting that the gene is essential under th PMID:9402522; null, haploid, large-scale survey, synthetic complete medium (SDC), 30 deg PMID:30377286
- CAALFM_C100020CA: null, haploid, large-scale survey, synthetic complete medium (SDC), 30 deg PMID:30377286
- DCR1: null, haploid, large-scale survey, synthetic complete medium (SDC), 30 deg PMID:30377286; null, homozygous diploid, classical genetics PMID:22173636
- EFG1 (KilA-N domain-containing central transcriptional regulator EFG1): null, homozygous diploid, classical genetics, homozygous null mutant strain could not be recovered, suggesting that the gene is essential under th PMID:10456912
- ARX1: null, haploid, large-scale survey, synthetic complete medium (SDC), 30 deg PMID:30377286
- CAALFM_C101820CA: null, haploid, large-scale survey, synthetic complete medium (SDC), 30 deg PMID:30377286
- DPM1: repressible, heterozygous diploid, classical genetics, repressing conditions (doxycycline) PMID:26299246; null, haploid, large-scale survey, synthetic complete medium (SDC), 30 deg PMID:30377286
- CAALFM_C503140CA (uncharacterized protein): null, haploid, large-scale survey, synthetic complete medium (SDC), 30 deg PMID:30377286
- CAALFM_C703850WA: null, haploid, large-scale survey, synthetic complete medium (SDC), 30 deg PMID:30377286
- MCD4: null, homozygous diploid, classical genetics PMID:31073667; null, haploid, large-scale survey, synthetic complete medium (SDC), 30 deg PMID:30377286
- CAALFM_C307800CA: null, haploid, large-scale survey, synthetic complete medium (SDC), 30 deg PMID:30377286
- CAALFM_CR10290CA: null, haploid, large-scale survey, synthetic complete medium (SDC), 30 deg PMID:30377286
- CAALFM_C105420WA: null, haploid, large-scale survey, synthetic complete medium (SDC), 30 deg PMID:30377286
- CAALFM_CR04370WA: null, haploid, large-scale survey, synthetic complete medium (SDC), 30 deg PMID:30377286
- PTK2: null, homozygous diploid, classical genetics PMID:42013161; null, haploid, large-scale survey, synthetic complete medium (SDC), 30 deg PMID:30377286
- SAH1: null, haploid, large-scale survey, synthetic complete medium (SDC), 30 deg PMID:30377286
- CAALFM_CR03740CA: null, haploid, large-scale survey, synthetic complete medium (SDC), 30 deg PMID:30377286
- NIP7 (ribosome biosynthesis protein): null, haploid, large-scale survey, synthetic complete medium (SDC), 30 deg PMID:30377286
- CAALFM_C307110WA (uncharacterized protein): repressible, homozygous diploid, large-scale survey, under repressive conditions PMID:34764269; null, haploid, large-scale survey, synthetic complete medium (SDC), 30 deg PMID:30377286
- CAALFM_CR10410CA: null, haploid, large-scale survey, synthetic complete medium (SDC), 30 deg PMID:30377286
- CAALFM_C601890CA: null, haploid, large-scale survey, synthetic complete medium (SDC), 30 deg PMID:30377286
- GRS1: null, haploid, large-scale survey, synthetic complete medium (SDC), 30 deg PMID:30377286
- CAALFM_CR10390WA: null, haploid, large-scale survey, synthetic complete medium (SDC), 30 deg PMID:30377286
- CAALFM_C206480WA: null, haploid, large-scale survey, synthetic complete medium (SDC), 30 deg PMID:30377286
- CAALFM_C306750WA: null, haploid, large-scale survey, synthetic complete medium (SDC), 30 deg PMID:30377286
- YPD1: null, haploid, large-scale survey, synthetic complete medium (SDC), 30 deg PMID:30377286
- CAALFM_C110330CA: null, haploid, large-scale survey, synthetic complete medium (SDC), 30 deg PMID:30377286
- MTR2: null, haploid, large-scale survey, synthetic complete medium (SDC), 30 deg PMID:30377286
- RPL35: null, haploid, large-scale survey, synthetic complete medium (SDC), 30 deg PMID:30377286
- TUB1: null, haploid, large-scale survey, synthetic complete medium (SDC), 30 deg PMID:30377286
- SMD3: repressible, heterozygous diploid, large-scale survey PMID:38980041; null, haploid, large-scale survey, synthetic complete medium (SDC), 30 deg PMID:30377286
- DRS2: null, haploid, large-scale survey, synthetic complete medium (SDC), 30 deg PMID:30377286
- GCD2: null, haploid, large-scale survey, synthetic complete medium (SDC), 30 deg PMID:30377286
- RPS9B (40S ribosomal protein uS4): null, haploid, large-scale survey, synthetic complete medium (SDC), 30 deg PMID:30377286
- CRM1: null, haploid, large-scale survey, synthetic complete medium (SDC), 30 deg PMID:30377286
- VMA2: null, haploid, large-scale survey, synthetic complete medium (SDC), 30 deg PMID:30377286
- CAALFM_C702480WA: null, haploid, large-scale survey, synthetic complete medium (SDC), 30 deg PMID:30377286
- CAALFM_CR02500WA: null, haploid, large-scale survey, synthetic complete medium (SDC), 30 deg PMID:30377286
- RPL39: null, haploid, large-scale survey, synthetic complete medium (SDC), 30 deg PMID:30377286; repressible, homozygous diploid, large-scale survey, under repressive conditions PMID:34764269
- ARP4: null, haploid, large-scale survey, synthetic complete medium (SDC), 30 deg PMID:30377286
- MRS7: null, haploid, large-scale survey, synthetic complete medium (SDC), 30 deg PMID:30377286
- CAALFM_C110320WA (N-acetylglucosaminylphosphatidylinositol deacetylase): null, haploid, large-scale survey, synthetic complete medium (SDC), 30 deg PMID:30377286
- FGR32: null, haploid, large-scale survey, synthetic complete medium (SDC), 30 deg PMID:30377286
- CAALFM_CR04850CA: null, haploid, large-scale survey, synthetic complete medium (SDC), 30 deg PMID:30377286
- CAALFM_C111000CA: null, haploid, large-scale survey, synthetic complete medium (SDC), 30 deg PMID:30377286
- DPM3: repressible, heterozygous diploid, classical genetics, repressing conditions (doxycycline) PMID:26299246; null, haploid, large-scale survey, synthetic complete medium (SDC), 30 deg PMID:30377286
- CAALFM_C303330CA: null, haploid, large-scale survey, synthetic complete medium (SDC), 30 deg PMID:30377286
- CAALFM_C210790CA: null, haploid, large-scale survey, synthetic complete medium (SDC), 30 deg PMID:30377286
- MED17: repressible, homozygous diploid, systematic mutation set, repressing conditions (YPD+100 ug/ml tetracycline or 20 ug/m PMID:25375174; null, haploid, large-scale survey, synthetic complete medium (SDC), 30 deg PMID:30377286
- RIB1: null, haploid, large-scale survey, synthetic complete medium (SDC), 30 deg PMID:30377286; null, homozygous diploid, classical genetics, on media lacking riboflavin PMID:39404356
- RPC19: null, haploid, large-scale survey, synthetic complete medium (SDC), 30 deg PMID:30377286
- VMA10 (H(+)-transporting V1 sector ATPase subunit G): null, haploid, large-scale survey, synthetic complete medium (SDC), 30 deg PMID:30377286
- CAALFM_C106890CA: null, haploid, large-scale survey, synthetic complete medium (SDC), 30 deg PMID:30377286
- SUA71: null, haploid, large-scale survey, synthetic complete medium (SDC), 30 deg PMID:30377286
- SNF12: null, haploid, large-scale survey, synthetic complete medium (SDC), 30 deg PMID:30377286
- RPS6A: null, haploid, large-scale survey, synthetic complete medium (SDC), 30 deg PMID:30377286; repressible, homozygous diploid, large-scale survey, under repressive conditions PMID:34764269
- CAALFM_C400610WA (uncharacterized protein): null, haploid, large-scale survey, synthetic complete medium (SDC), 30 deg PMID:30377286
- SAM50: null, haploid, large-scale survey, synthetic complete medium (SDC), 30 deg PMID:30377286
- RBT5: null, haploid, large-scale survey, synthetic complete medium (SDC), 30 deg PMID:30377286
- CAALFM_C502070CA: null, haploid, large-scale survey, synthetic complete medium (SDC), 30 deg PMID:30377286
- ANB1: null, haploid, large-scale survey, synthetic complete medium (SDC), 30 deg PMID:30377286; repressible, homozygous diploid, large-scale survey, under repressive conditions PMID:34764269
- CDC54: null, haploid, large-scale survey, synthetic complete medium (SDC), 30 deg PMID:30377286
- RTT109: null, haploid, large-scale survey, synthetic complete medium (SDC), 30 deg PMID:30377286
- SUV3 (ATP-dependent RNA helicase): null, haploid, large-scale survey, synthetic complete medium (SDC), 30 deg PMID:30377286
- CAALFM_C704170WA: null, haploid, large-scale survey, synthetic complete medium (SDC), 30 deg PMID:30377286
- CAALFM_C100540CA: null, haploid, large-scale survey, synthetic complete medium (SDC), 30 deg PMID:30377286
- CAALFM_C208180CA: null, haploid, large-scale survey, synthetic complete medium (SDC), 30 deg PMID:30377286
- RRP42 (exosome non-catalytic core subunit): null, haploid, large-scale survey, synthetic complete medium (SDC), 30 deg PMID:30377286
- CAALFM_C205300CA: null, haploid, large-scale survey, synthetic complete medium (SDC), 30 deg PMID:30377286
- JIP5: null, haploid, large-scale survey, synthetic complete medium (SDC), 30 deg PMID:30377286
- CAALFM_C102770WA: null, haploid, large-scale survey, synthetic complete medium (SDC), 30 deg PMID:30377286
- CAALFM_C208840WA: null, haploid, large-scale survey, synthetic complete medium (SDC), 30 deg PMID:30377286
- CSM1: null, haploid, large-scale survey, synthetic complete medium (SDC), 30 deg PMID:30377286
- CAALFM_C406740CA: null, haploid, large-scale survey, synthetic complete medium (SDC), 30 deg PMID:30377286
- RTS1: null, haploid, large-scale survey, synthetic complete medium (SDC), 30 deg PMID:30377286
- CAALFM_C204960CA (uncharacterized protein): null, haploid, large-scale survey, synthetic complete medium (SDC), 30 deg PMID:30377286
- ESA1: null, haploid, large-scale survey, synthetic complete medium (SDC), 30 deg PMID:30377286; null, homozygous diploid, classical genetics PMID:40795216
- YCG1: null, haploid, large-scale survey, synthetic complete medium (SDC), 30 deg PMID:30377286
- CKB2: null, haploid, large-scale survey, synthetic complete medium (SDC), 30 deg PMID:30377286
- CAALFM_C402420CA: null, haploid, large-scale survey, synthetic complete medium (SDC), 30 deg PMID:30377286
- CAALFM_C104360CA: null, haploid, large-scale survey, synthetic complete medium (SDC), 30 deg PMID:30377286
- CAALFM_C301070CA (uncharacterized protein): null, haploid, large-scale survey, synthetic complete medium (SDC), 30 deg PMID:30377286
- RPS5: null, haploid, large-scale survey, synthetic complete medium (SDC), 30 deg PMID:30377286
- CAALFM_C209160WA: null, haploid, large-scale survey, synthetic complete medium (SDC), 30 deg PMID:30377286
- KAR2: null, haploid, large-scale survey, synthetic complete medium (SDC), 30 deg PMID:30377286; repressible, heterozygous diploid, classical genetics, repressing conditions PMID:20886215
- ACT1: null, haploid, large-scale survey, synthetic complete medium (SDC), 30 deg PMID:30377286; repressible, homozygous diploid, large-scale survey, under repressive conditions PMID:34764269
- CAALFM_C601960WA: null, haploid, large-scale survey, synthetic complete medium (SDC), 30 deg PMID:30377286
- ILS1: null, haploid, large-scale survey, synthetic complete medium (SDC), 30 deg PMID:30377286
- CAALFM_C302840WA (RNA-binding protein): null, haploid, large-scale survey, synthetic complete medium (SDC), 30 deg PMID:30377286
- CAALFM_CR07350WA: null, haploid, large-scale survey, synthetic complete medium (SDC), 30 deg PMID:30377286
- CAALFM_C300120WA: null, haploid, large-scale survey, synthetic complete medium (SDC), 30 deg PMID:30377286
- HAC1: null, homozygous diploid, systematic mutation set, homozygous null mutant strain could not be recovered, suggesting that the gene is essential under th PMID:15964282
- CAALFM_C603110CA: null, haploid, large-scale survey, synthetic complete medium (SDC), 30 deg PMID:30377286
- SEC7 (Arf family guanine nucleotide exchange factor): null, homozygous diploid, classical genetics PMID:40357392; null, haploid, large-scale survey, synthetic complete medium (SDC), 30 deg PMID:30377286
- DRS1: null, haploid, large-scale survey, synthetic complete medium (SDC), 30 deg PMID:30377286
- CAALFM_C206890CA: null, haploid, large-scale survey, synthetic complete medium (SDC), 30 deg PMID:30377286
- HGT1: null, homozygous diploid, systematic mutation set, homozygous null mutant strain could not be recovered, suggesting that the gene is essential under th PMID:12524333
- SRB1: repressible, heterozygous diploid, large-scale survey, one allele is deleted and the other is placed under repressible Tet promoter PMID:14507372; null, homozygous diploid, systematic mutation set, homozygous null mutant strain could not be recovered, suggesting that the gene is essential under th PMID:12524333; null, haploid, large-scale survey, synthetic complete medium (SDC), 30 deg PMID:30377286
- SPE2: null, haploid, large-scale survey, synthetic complete medium (SDC), 30 deg PMID:30377286
- CDC28: repressible, heterozygous diploid, large-scale survey, one allele is deleted and the other is placed under repressible Tet promoter PMID:14507372; null, haploid, large-scale survey, synthetic complete medium (SDC), 30 deg PMID:30377286
- CAALFM_C111410CA: null, haploid, large-scale survey, synthetic complete medium (SDC), 30 deg PMID:30377286
- SEC63: null, haploid, large-scale survey, synthetic complete medium (SDC), 30 deg PMID:30377286
- FBA1: null, homozygous diploid, classical genetics, homozygous null mutant strain could not be recovered, suggesting that the gene is essential under th PMID:16896220; null, homozygous diploid, classical genetics PMID:41905605; repressible, heterozygous diploid, classical genetics, growth arrest when depleted below 5% PMID:16896220; 1 more
- CAALFM_C101490WA: null, haploid, large-scale survey, synthetic complete medium (SDC), 30 deg PMID:30377286
- CAALFM_C200290WA: null, haploid, large-scale survey, synthetic complete medium (SDC), 30 deg PMID:30377286
- YST1 (40S ribosomal protein uS2): repressible, homozygous diploid, large-scale survey, under repressive conditions PMID:34764269; null, haploid, large-scale survey, synthetic complete medium (SDC), 30 deg PMID:30377286
- VPS24: null, haploid, large-scale survey, synthetic complete medium (SDC), 30 deg PMID:30377286
- RFC4: null, haploid, large-scale survey, synthetic complete medium (SDC), 30 deg PMID:30377286
- CAALFM_CR01950WA: null, haploid, large-scale survey, synthetic complete medium (SDC), 30 deg PMID:30377286
- HAS1: null, haploid, large-scale survey, synthetic complete medium (SDC), 30 deg PMID:30377286
- CAALFM_C504890CA: null, haploid, large-scale survey, synthetic complete medium (SDC), 30 deg PMID:30377286
- MDN1: null, haploid, large-scale survey, synthetic complete medium (SDC), 30 deg PMID:30377286
- CAALFM_C107690CA (importin-alpha export receptor): null, haploid, large-scale survey, synthetic complete medium (SDC), 30 deg PMID:30377286
- SPF1: null, haploid, large-scale survey, synthetic complete medium (SDC), 30 deg PMID:30377286
- CHR1: null, haploid, large-scale survey, synthetic complete medium (SDC), 30 deg PMID:30377286
- CAALFM_C500150CA: null, haploid, large-scale survey, synthetic complete medium (SDC), 30 deg PMID:30377286
- PBN1: null, haploid, large-scale survey, synthetic complete medium (SDC), 30 deg PMID:30377286
- SEC14: null, haploid, large-scale survey, synthetic complete medium (SDC), 30 deg PMID:30377286; null, homozygous diploid, classical genetics, homozygous null mutant strain could not be recovered, suggesting that the gene is essential under th PMID:9387231; null, homozygous diploid, classical genetics, homozygous null mutant strain could not be recovered, suggesting that the gene is essential under th PMID:8896277; 1 more
- PUP2: null, haploid, large-scale survey, synthetic complete medium (SDC), 30 deg PMID:30377286
- TIM50: null, haploid, large-scale survey, synthetic complete medium (SDC), 30 deg PMID:30377286
- CET1: repressible, heterozygous diploid, large-scale survey, one allele is deleted and the other is placed under repressible Tet promoter PMID:14507372; null, haploid, large-scale survey, synthetic complete medium (SDC), 30 deg PMID:30377286; null, homozygous diploid, classical genetics, homozygous null mutant strain could not be recovered, suggesting that the gene is essential under th PMID:11737862
- TOP1: null, haploid, large-scale survey, synthetic complete medium (SDC), 30 deg PMID:30377286
- VPS52: null, haploid, large-scale survey, synthetic complete medium (SDC), 30 deg PMID:30377286
- POR1: null, haploid, large-scale survey, synthetic complete medium (SDC), 30 deg PMID:30377286
- RPB7: null, haploid, large-scale survey, synthetic complete medium (SDC), 30 deg PMID:30377286
- MCM1: null, homozygous diploid, classical genetics PMID:12581351; null, haploid, large-scale survey, synthetic complete medium (SDC), 30 deg PMID:30377286
- RPS30: repressible, homozygous diploid, large-scale survey, under repressive conditions PMID:34764269
- UAP1: null, haploid, large-scale survey, synthetic complete medium (SDC), 30 deg PMID:30377286
- NOP15: null, haploid, large-scale survey, synthetic complete medium (SDC), 30 deg PMID:30377286
- CAALFM_C703640CA: null, haploid, large-scale survey, synthetic complete medium (SDC), 30 deg PMID:30377286
- SMP3: null, homozygous diploid, classical genetics, homozygous null mutant strain could not be recovered, suggesting that the gene is essential under th PMID:15470093; null, haploid, large-scale survey, synthetic complete medium (SDC), 30 deg PMID:30377286
- CAALFM_C109740CA: null, haploid, large-scale survey, synthetic complete medium (SDC), 30 deg PMID:30377286
- DBF2: null, haploid, large-scale survey, synthetic complete medium (SDC), 30 deg PMID:30377286; null, homozygous diploid, classical genetics PMID:19460099
- SPL1: null, haploid, large-scale survey, synthetic complete medium (SDC), 30 deg PMID:30377286
- CAALFM_CR06090WA: null, haploid, large-scale survey, synthetic complete medium (SDC), 30 deg PMID:30377286
- ENP1: null, haploid, large-scale survey, synthetic complete medium (SDC), 30 deg PMID:30377286
- MTM1: null, haploid, large-scale survey, synthetic complete medium (SDC), 30 deg PMID:30377286
- DBP8: null, homozygous diploid, systematic mutation set, homozygous null mutant strain could not be recovered, suggesting that the gene is essential under th PMID:12524333; null, haploid, large-scale survey, synthetic complete medium (SDC), 30 deg PMID:30377286
- PEL1: null, haploid, large-scale survey, synthetic complete medium (SDC), 30 deg PMID:30377286
- CAALFM_C501430CA: null, haploid, large-scale survey, synthetic complete medium (SDC), 30 deg PMID:30377286
- GUK1: null, haploid, large-scale survey, synthetic complete medium (SDC), 30 deg PMID:30377286
- NDH51: null, haploid, large-scale survey, synthetic complete medium (SDC), 30 deg PMID:30377286
- CAALFM_C704150WA: null, haploid, large-scale survey, synthetic complete medium (SDC), 30 deg PMID:30377286
- CAALFM_C401280CA: null, haploid, large-scale survey, synthetic complete medium (SDC), 30 deg PMID:30377286
- CKA2: null, haploid, large-scale survey, synthetic complete medium (SDC), 30 deg PMID:30377286
- SMC5: null, haploid, large-scale survey, synthetic complete medium (SDC), 30 deg PMID:30377286
- IDH2: null, haploid, large-scale survey, synthetic complete medium (SDC), 30 deg PMID:30377286
- ECO1: null, haploid, large-scale survey, synthetic complete medium (SDC), 30 deg PMID:30377286
- MED11: repressible, homozygous diploid, systematic mutation set, repressing conditions (YPD+100 ug/ml tetracycline or 20 ug/m PMID:25375174; null, haploid, large-scale survey, synthetic complete medium (SDC), 30 deg PMID:30377286
- ACC1: repressible, homozygous diploid, large-scale survey, under repressive conditions PMID:34764269; null, haploid, large-scale survey, synthetic complete medium (SDC), 30 deg PMID:30377286
- HOM6: null, haploid, large-scale survey, synthetic complete medium (SDC), 30 deg PMID:30377286
- CAALFM_C112480WA: null, haploid, large-scale survey, synthetic complete medium (SDC), 30 deg PMID:30377286
- CAALFM_C108140WA: null, haploid, large-scale survey, synthetic complete medium (SDC), 30 deg PMID:30377286
- CAALFM_C112350WA: null, haploid, large-scale survey, synthetic complete medium (SDC), 30 deg PMID:30377286
- CSR1: null, haploid, large-scale survey, synthetic complete medium (SDC), 30 deg PMID:30377286; null, homozygous diploid, classical genetics, homozygous null mutant strain could not be recovered, suggesting that the gene is essential under th PMID:17880264
- UGP1 (UTP glucose-1-phosphate uridylyltransferase): null, haploid, large-scale survey, synthetic complete medium (SDC), 30 deg PMID:30377286
- CAALFM_C110690WA: null, haploid, large-scale survey, synthetic complete medium (SDC), 30 deg PMID:30377286
- POL1: null, haploid, large-scale survey, synthetic complete medium (SDC), 30 deg PMID:30377286
- TYR1: null, haploid, large-scale survey, synthetic complete medium (SDC), 30 deg PMID:30377286; repressible, homozygous diploid, large-scale survey, under repressive conditions PMID:34764269
- CAALFM_C206620WA: null, haploid, large-scale survey, synthetic complete medium (SDC), 30 deg PMID:30377286
- CAALFM_CR08480CA: null, haploid, large-scale survey, synthetic complete medium (SDC), 30 deg PMID:30377286
- CAALFM_CR10600CA: null, haploid, large-scale survey, synthetic complete medium (SDC), 30 deg PMID:30377286
- CAALFM_CR08640CA: null, haploid, large-scale survey, synthetic complete medium (SDC), 30 deg PMID:30377286
- CAALFM_C603730CA: null, haploid, large-scale survey, synthetic complete medium (SDC), 30 deg PMID:30377286
- CAALFM_C106630WA: null, haploid, large-scale survey, synthetic complete medium (SDC), 30 deg PMID:30377286
- CAALFM_C111790WA: null, haploid, large-scale survey, synthetic complete medium (SDC), 30 deg PMID:30377286
- SUP35: null, haploid, large-scale survey, synthetic complete medium (SDC), 30 deg PMID:30377286
- CAALFM_CR04330WA: null, haploid, large-scale survey, synthetic complete medium (SDC), 30 deg PMID:30377286
- IPP1: null, haploid, large-scale survey, synthetic complete medium (SDC), 30 deg PMID:30377286
- MUD2: null, haploid, large-scale survey, synthetic complete medium (SDC), 30 deg PMID:30377286
- CAALFM_C200110WA: null, haploid, large-scale survey, synthetic complete medium (SDC), 30 deg PMID:30377286
- RPL8B: null, haploid, large-scale survey, synthetic complete medium (SDC), 30 deg PMID:30377286
- COX8 (cytochrome c oxidase subunit VIII): null, haploid, large-scale survey, synthetic complete medium (SDC), 30 deg PMID:30377286
- RPP1A: null, haploid, large-scale survey, synthetic complete medium (SDC), 30 deg PMID:30377286
- CAALFM_C106540CA: null, haploid, large-scale survey, synthetic complete medium (SDC), 30 deg PMID:30377286
- CAALFM_C403170WA: null, haploid, large-scale survey, synthetic complete medium (SDC), 30 deg PMID:30377286
- CAALFM_C202300WA: null, haploid, large-scale survey, synthetic complete medium (SDC), 30 deg PMID:30377286
- CDC37: null, homozygous diploid, systematic mutation set, homozygous null mutant strain could not be recovered, suggesting that the gene is essential under th PMID:12524333; null, haploid, large-scale survey, synthetic complete medium (SDC), 30 deg PMID:30377286
- HAT1: null, haploid, large-scale survey, synthetic complete medium (SDC), 30 deg PMID:30377286
- RSC4: null, haploid, large-scale survey, synthetic complete medium (SDC), 30 deg PMID:30377286
- CAALFM_C502660CA: null, haploid, large-scale survey, synthetic complete medium (SDC), 30 deg PMID:30377286
- ARP2: null, haploid, large-scale survey, synthetic complete medium (SDC), 30 deg PMID:30377286
- CAALFM_CR07760WA: null, haploid, large-scale survey, synthetic complete medium (SDC), 30 deg PMID:30377286
- RPN8: null, haploid, large-scale survey, synthetic complete medium (SDC), 30 deg PMID:30377286
- RPO41: null, haploid, large-scale survey, synthetic complete medium (SDC), 30 deg PMID:30377286
- RPL11: null, haploid, large-scale survey, synthetic complete medium (SDC), 30 deg PMID:30377286; repressible, homozygous diploid, large-scale survey, under repressive conditions PMID:34764269
- SPT5: null, haploid, large-scale survey, synthetic complete medium (SDC), 30 deg PMID:30377286; repressible, heterozygous diploid, large-scale survey PMID:38980041
- CDC34: null, haploid, large-scale survey, synthetic complete medium (SDC), 30 deg PMID:30377286
- ERG12 (mevalonate kinase): null, haploid, large-scale survey, synthetic complete medium (SDC), 30 deg PMID:30377286
- RPS21B: null, haploid, large-scale survey, synthetic complete medium (SDC), 30 deg PMID:30377286
- TOM40 (Tom40p): null, haploid, large-scale survey, synthetic complete medium (SDC), 30 deg PMID:30377286
- PIM1 (ATP-dependent Lon protease): null, haploid, large-scale survey, synthetic complete medium (SDC), 30 deg PMID:30377286
- RVB2: null, haploid, large-scale survey, synthetic complete medium (SDC), 30 deg PMID:30377286
- RLP24: repressible, heterozygous diploid, classical genetics PMID:16607011; null, haploid, large-scale survey, synthetic complete medium (SDC), 30 deg PMID:30377286; null, homozygous diploid, classical genetics, homozygous null mutant strain could not be recovered, suggesting that the gene is essential under th PMID:16607011
- WBP1: null, haploid, large-scale survey, synthetic complete medium (SDC), 30 deg PMID:30377286
- INO1: null, haploid, large-scale survey, synthetic complete medium (SDC), 30 deg PMID:30377286
- TFP1: null, haploid, large-scale survey, synthetic complete medium (SDC), 30 deg PMID:30377286
- RPN2 (proteasome regulatory particle base subunit): null, haploid, large-scale survey, synthetic complete medium (SDC), 30 deg PMID:30377286
- PGI1: null, haploid, large-scale survey, synthetic complete medium (SDC), 30 deg PMID:30377286
- CAALFM_C604120CA: null, haploid, large-scale survey, synthetic complete medium (SDC), 30 deg PMID:30377286
- SEC10: null, haploid, large-scale survey, synthetic complete medium (SDC), 30 deg PMID:30377286
- CAALFM_C602460CA: null, haploid, large-scale survey, synthetic complete medium (SDC), 30 deg PMID:30377286
- SOD2: null, haploid, large-scale survey, synthetic complete medium (SDC), 30 deg PMID:30377286
- GCD7: null, haploid, large-scale survey, synthetic complete medium (SDC), 30 deg PMID:30377286
- CAALFM_C400800WA: null, haploid, large-scale survey, synthetic complete medium (SDC), 30 deg PMID:30377286
- ATP17 (F1F0 ATP synthase subunit f): null, haploid, large-scale survey, synthetic complete medium (SDC), 30 deg PMID:30377286
- UBC4: null, haploid, large-scale survey, synthetic complete medium (SDC), 30 deg PMID:30377286
- ALG2: null, haploid, large-scale survey, synthetic complete medium (SDC), 30 deg PMID:30377286
- CAALFM_C702930CA: null, haploid, large-scale survey, synthetic complete medium (SDC), 30 deg PMID:30377286
- PUP1: null, haploid, large-scale survey, synthetic complete medium (SDC), 30 deg PMID:30377286
- THG1: null, haploid, large-scale survey, synthetic complete medium (SDC), 30 deg PMID:30377286
- RPF1: repressible, heterozygous diploid, large-scale survey, one allele is deleted and the other is placed under repressible Tet promoter PMID:14507372; null, haploid, large-scale survey, synthetic complete medium (SDC), 30 deg PMID:30377286

Identifier: APO:0000112
Parent terms: is a essentiality
